Compounds and their targets, DGIdb
Organism: Homo sapiens

GSK-958108: HTR1A (TTD)
TGFK08AA-ER: HTR1A (TTD)
Aryl piperazine derivative 15: HTR1A (TTD)
Aryl piperazine derivative 16: HTR1A (TTD)
TGWOOAA: HTR1A (TTD)
Aryl piperazine derivative 14: HTR1A (TTD)
CM-2236: HTR1A (TTD); ADRA1A (TTD)
PMID30124346-Compound-LDT66: HTR1A (TTD); ADRA1A (TTD); ADRA1D (TTD)
UMESPIRONE: HTR1A (TTD); DRD2 (TTD)
SARIZOTAN: HTR1A (TTD); DRD2 (TTD)
SSR-181507: HTR1A (TTD); DRD2 (TTD)
PD-158771: HTR1A (TTD); DRD2 (TTD)
SDZ-MAR-327: HTR1A (TTD); DRD2 (TTD)
PMID30124346-Compound-60TABLE5: HTR1A (TTD); FDXR (TTD); DRD2 (TTD)
FKB01MD: HTR1A (TTD); HTR1D (TTD)
TGBA01AD: HTR1A (TTD); HTR1D (TTD)
FKW00GA: HTR1A (TTD); HTR2A (TTD)
1192U90: HTR1A (TTD); HTR2A (TTD); DRD2 (TTD)
Aryl piperazine derivative 6: HTR1A (TTD); HTR2A (TTD); DRD2 (TTD)
Aryl piperazine derivative 1: HTR1A (TTD); HTR2A (TTD); DRD2 (TTD)
CM-2395: HTR1A (TTD); SIGMAR1 (TTD)
MIN-117: HTR1A (TTD); SLC6A3 (TTD); SLC6A4 (TTD)
SEP-363856: HTR1A (TTD); TAAR1 (TTD)
MN-305: HTR1A (TTD, TdgClinicalTrial)
REPINOTAN: HTR1A (agonist, inhibitor; ChEMBL, GuideToPharmacology)
BEFIRADOL: HTR1A (agonist; ChEMBL)
PICLOZOTAN: HTR1A (agonist; ChEMBL)
OSEMOZOTAN: HTR1A (agonist; ChEMBL)
XALIPRODEN: HTR1A (agonist; ChEMBL, TTD, TdgClinicalTrial)
GEPIRONE: HTR1A (agonist; ChEMBL, TTD, TdgClinicalTrial)
NALUZOTAN: HTR1A (agonist; ChEMBL, TdgClinicalTrial)
(R)-UH 301: HTR1A (agonist; GuideToPharmacology)
CP 93129: HTR1A (agonist; GuideToPharmacology)
S-14671: HTR1A (agonist; GuideToPharmacology)
FLUPAROXAN: HTR1A (agonist; GuideToPharmacology)
[3H]NLX-112: HTR1A (agonist; GuideToPharmacology)
FLESINOXAN: HTR1A (agonist; GuideToPharmacology)
FG-5893: HTR1A (agonist; GuideToPharmacology)
BMY-14802: HTR1A (agonist; GuideToPharmacology)
TANDOSPIRONE: HTR1A (agonist; GuideToPharmacology)
